Organism: Homo sapiens
Source: miEAA, KEGG mature

microRNAs (612):
hsa-let-7a-5p, hsa-let-7b-5p, hsa-let-7c-5p, hsa-let-7d-5p, hsa-let-7e-5p, hsa-let-7f-5p, hsa-let-7g-5p, hsa-let-7i-5p, hsa-miR-1-3p, hsa-miR-100-5p, hsa-miR-101-3p, hsa-miR-103a-3p, hsa-miR-106a-5p, hsa-miR-106b-5p, hsa-miR-107, hsa-miR-122-3p, hsa-miR-122-5p, hsa-miR-1224-3p, hsa-miR-1226-3p, hsa-miR-1228-3p, hsa-miR-122b-5p, hsa-miR-1233-3p, hsa-miR-1236-5p, hsa-miR-1237-5p, hsa-miR-124-3p,
hsa-miR-124-5p, hsa-miR-1243, hsa-miR-1244, hsa-miR-1245a, hsa-miR-1248, hsa-miR-1250-3p, hsa-miR-1252-5p, hsa-miR-1253, hsa-miR-1255b-2-3p, hsa-miR-126-5p, hsa-miR-1260b, hsa-miR-1262, hsa-miR-1264, hsa-miR-1270, hsa-miR-1273h-5p, hsa-miR-1277-5p, hsa-miR-128-3p, hsa-miR-1281, hsa-miR-1283, hsa-miR-1286, hsa-miR-129-1-3p, hsa-miR-129-2-3p, hsa-miR-129-5p, hsa-miR-1290, hsa-miR-1296-3p,
hsa-miR-1304-3p, hsa-miR-1306-5p, hsa-miR-130b-5p, hsa-miR-132-3p, hsa-miR-1321, hsa-miR-1323, hsa-miR-1324, hsa-miR-1343-3p, hsa-miR-135a-3p, hsa-miR-139-3p, hsa-miR-143-3p, hsa-miR-143-5p, hsa-miR-145-5p, hsa-miR-146a-5p, hsa-miR-147a, hsa-miR-149-3p, hsa-miR-149-5p, hsa-miR-150-5p, hsa-miR-151a-3p, hsa-miR-155-5p, hsa-miR-1587, hsa-miR-15a-5p, hsa-miR-16-1-3p, hsa-miR-16-2-3p, hsa-miR-16-5p,
hsa-miR-17-3p, hsa-miR-17-5p, hsa-miR-181a-5p, hsa-miR-181b-2-3p, hsa-miR-181b-3p, hsa-miR-181b-5p, hsa-miR-181c-5p, hsa-miR-181d-5p, hsa-miR-1827, hsa-miR-185-5p, hsa-miR-186-3p, hsa-miR-186-5p, hsa-miR-18a-3p, hsa-miR-190a-3p, hsa-miR-1910-3p, hsa-miR-1910-5p, hsa-miR-1913, hsa-miR-1914-3p, hsa-miR-192-5p, hsa-miR-193b-3p, hsa-miR-194-3p, hsa-miR-195-3p, hsa-miR-196a-3p, hsa-miR-196a-5p, hsa-miR-196b-5p,
hsa-miR-1976, hsa-miR-200b-3p, hsa-miR-200c-3p, hsa-miR-205-5p, hsa-miR-20a-5p, hsa-miR-20b-3p, hsa-miR-20b-5p, hsa-miR-2110, hsa-miR-2114-5p, hsa-miR-212-3p, hsa-miR-212-5p, hsa-miR-215-5p, hsa-miR-218-5p, hsa-miR-219b-3p, hsa-miR-22-3p, hsa-miR-223-5p, hsa-miR-2355-5p, hsa-miR-23a-5p, hsa-miR-23b-5p, hsa-miR-24-3p, hsa-miR-2467-3p, hsa-miR-25-3p, hsa-miR-26a-5p, hsa-miR-26b-5p, hsa-miR-27a-3p,
hsa-miR-297, hsa-miR-29b-2-5p, hsa-miR-302a-3p, hsa-miR-302b-3p, hsa-miR-302c-3p, hsa-miR-302d-3p, hsa-miR-302e, hsa-miR-302f, hsa-miR-30a-3p, hsa-miR-30a-5p, hsa-miR-30b-3p, hsa-miR-30d-3p, hsa-miR-30d-5p, hsa-miR-30e-3p, hsa-miR-30e-5p, hsa-miR-3124-3p, hsa-miR-3128, hsa-miR-3134, hsa-miR-3135b, hsa-miR-3143, hsa-miR-3147, hsa-miR-3150a-3p, hsa-miR-3153, hsa-miR-3162-5p, hsa-miR-3165,
hsa-miR-3167, hsa-miR-3173-3p, hsa-miR-3184-3p, hsa-miR-3184-5p, hsa-miR-3187-3p, hsa-miR-3190-3p, hsa-miR-3190-5p, hsa-miR-3192-5p, hsa-miR-32-5p, hsa-miR-320a-3p, hsa-miR-323b-5p, hsa-miR-324-3p, hsa-miR-324-5p, hsa-miR-328-3p, hsa-miR-335-3p, hsa-miR-335-5p, hsa-miR-342-3p, hsa-miR-346, hsa-miR-34a-5p, hsa-miR-3529-5p, hsa-miR-361-3p, hsa-miR-3612, hsa-miR-3613-3p, hsa-miR-3614-5p, hsa-miR-3615,
hsa-miR-3620-5p, hsa-miR-3622a-3p, hsa-miR-3622a-5p, hsa-miR-3622b-3p, hsa-miR-3622b-5p, hsa-miR-363-3p, hsa-miR-363-5p, hsa-miR-3650, hsa-miR-3652, hsa-miR-3664-5p, hsa-miR-367-3p, hsa-miR-3672, hsa-miR-3677-5p, hsa-miR-3679-3p, hsa-miR-3689a-3p, hsa-miR-3689b-3p, hsa-miR-3689c, hsa-miR-3689d, hsa-miR-370-5p, hsa-miR-3714, hsa-miR-371a-5p, hsa-miR-371b-5p, hsa-miR-372-3p, hsa-miR-372-5p, hsa-miR-373-3p,
hsa-miR-373-5p, hsa-miR-377-3p, hsa-miR-377-5p, hsa-miR-379-5p, hsa-miR-383-5p, hsa-miR-3911, hsa-miR-3912-5p, hsa-miR-3915, hsa-miR-3919, hsa-miR-3925-3p, hsa-miR-3926, hsa-miR-3927-3p, hsa-miR-3928-3p, hsa-miR-3929, hsa-miR-410-5p, hsa-miR-423-5p, hsa-miR-4257, hsa-miR-4263, hsa-miR-4269, hsa-miR-4270, hsa-miR-4271, hsa-miR-4275, hsa-miR-4276, hsa-miR-4279, hsa-miR-4282,
hsa-miR-4287, hsa-miR-429, hsa-miR-4294, hsa-miR-4300, hsa-miR-4306, hsa-miR-431-5p, hsa-miR-4325, hsa-miR-433-5p, hsa-miR-4420, hsa-miR-4426, hsa-miR-4430, hsa-miR-4434, hsa-miR-4436a, hsa-miR-4441, hsa-miR-4447, hsa-miR-4448, hsa-miR-4451, hsa-miR-4458, hsa-miR-4460, hsa-miR-4468, hsa-miR-4472, hsa-miR-4476, hsa-miR-4477a, hsa-miR-4478, hsa-miR-4480,
hsa-miR-4485-5p, hsa-miR-4486, hsa-miR-4488, hsa-miR-4492, hsa-miR-4494, hsa-miR-4495, hsa-miR-4498, hsa-miR-4500, hsa-miR-4504, hsa-miR-450a-2-3p, hsa-miR-4516, hsa-miR-4517, hsa-miR-4519, hsa-miR-451b, hsa-miR-452-5p, hsa-miR-4524b-3p, hsa-miR-4529-5p, hsa-miR-4531, hsa-miR-4534, hsa-miR-4535, hsa-miR-4537, hsa-miR-455-3p, hsa-miR-4638-5p, hsa-miR-4639-3p, hsa-miR-4644,
hsa-miR-4645-5p, hsa-miR-4647, hsa-miR-4649-3p, hsa-miR-4649-5p, hsa-miR-4656, hsa-miR-4662a-3p, hsa-miR-4662b, hsa-miR-4668-5p, hsa-miR-4673, hsa-miR-4674, hsa-miR-4675, hsa-miR-4676-3p, hsa-miR-4684-5p, hsa-miR-4685-3p, hsa-miR-4688, hsa-miR-4690-3p, hsa-miR-4690-5p, hsa-miR-4697-5p, hsa-miR-4701-3p, hsa-miR-4703-3p, hsa-miR-4708-5p, hsa-miR-4709-3p, hsa-miR-4710, hsa-miR-4720-5p, hsa-miR-4722-3p,
hsa-miR-4725-3p, hsa-miR-4727-3p, hsa-miR-4728-5p, hsa-miR-4731-5p, hsa-miR-4733-3p, hsa-miR-4738-3p, hsa-miR-4739, hsa-miR-4741, hsa-miR-4756-3p, hsa-miR-4756-5p, hsa-miR-4757-5p, hsa-miR-4762-5p, hsa-miR-4764-5p, hsa-miR-4765, hsa-miR-4768-3p, hsa-miR-4768-5p, hsa-miR-4770, hsa-miR-4772-3p, hsa-miR-4773, hsa-miR-4776-5p, hsa-miR-4777-5p, hsa-miR-4786-3p, hsa-miR-4793-3p, hsa-miR-4796-3p, hsa-miR-4797-5p,
hsa-miR-4799-3p, hsa-miR-4799-5p, hsa-miR-483-3p, hsa-miR-483-5p, hsa-miR-484, hsa-miR-490-3p, hsa-miR-492, hsa-miR-493-3p, hsa-miR-494-5p, hsa-miR-497-5p, hsa-miR-498-5p, hsa-miR-499b-5p, hsa-miR-5000-3p, hsa-miR-5000-5p, hsa-miR-5001-5p, hsa-miR-5003-5p, hsa-miR-5004-3p, hsa-miR-5007-5p, hsa-miR-5008-5p, hsa-miR-500a-5p, hsa-miR-500b-3p, hsa-miR-5010-3p, hsa-miR-5011-5p, hsa-miR-504-3p, hsa-miR-508-3p,
hsa-miR-508-5p, hsa-miR-5088-3p, hsa-miR-5089-5p, hsa-miR-512-3p, hsa-miR-513b-5p, hsa-miR-515-5p, hsa-miR-5186, hsa-miR-518d-5p, hsa-miR-518e-5p, hsa-miR-518f-5p, hsa-miR-5190, hsa-miR-5192, hsa-miR-5194, hsa-miR-519a-5p, hsa-miR-519b-5p, hsa-miR-519c-5p, hsa-miR-519d-3p, hsa-miR-519e-5p, hsa-miR-520a-3p, hsa-miR-520b-3p, hsa-miR-520c-3p, hsa-miR-520c-5p, hsa-miR-520d-3p, hsa-miR-520e-3p, hsa-miR-520g-3p,
hsa-miR-520g-5p, hsa-miR-520h, hsa-miR-522-5p, hsa-miR-523-5p, hsa-miR-526a-5p, hsa-miR-526b-3p, hsa-miR-526b-5p, hsa-miR-539-5p, hsa-miR-542-3p, hsa-miR-543, hsa-miR-544b, hsa-miR-548a-3p, hsa-miR-548ac, hsa-miR-548ae-3p, hsa-miR-548ah-3p, hsa-miR-548aj-3p, hsa-miR-548am-3p, hsa-miR-548ao-5p, hsa-miR-548aq-3p, hsa-miR-548ar-3p, hsa-miR-548ax, hsa-miR-548az-3p, hsa-miR-548bb-3p, hsa-miR-548d-3p, hsa-miR-548e-3p,
hsa-miR-548f-3p, hsa-miR-548h-3p, hsa-miR-548j-3p, hsa-miR-548o-3p, hsa-miR-548p, hsa-miR-548s, hsa-miR-548x-3p, hsa-miR-548z, hsa-miR-549a-3p, hsa-miR-551a, hsa-miR-551b-5p, hsa-miR-554, hsa-miR-5571-5p, hsa-miR-5582-3p, hsa-miR-5585-3p, hsa-miR-5585-5p, hsa-miR-5586-3p, hsa-miR-5588-3p, hsa-miR-5588-5p, hsa-miR-5589-5p, hsa-miR-5591-5p, hsa-miR-561-5p, hsa-miR-564, hsa-miR-567, hsa-miR-5680,
hsa-miR-5685, hsa-miR-5693, hsa-miR-5698, hsa-miR-5703, hsa-miR-574-5p, hsa-miR-576-3p, hsa-miR-576-5p, hsa-miR-580-3p, hsa-miR-582-3p, hsa-miR-582-5p, hsa-miR-593-3p, hsa-miR-605-3p, hsa-miR-6081, hsa-miR-6084, hsa-miR-6086, hsa-miR-6088, hsa-miR-6089, hsa-miR-6090, hsa-miR-6124, hsa-miR-6134, hsa-miR-615-3p, hsa-miR-616-3p, hsa-miR-616-5p, hsa-miR-619-5p, hsa-miR-620,
hsa-miR-626, hsa-miR-628-5p, hsa-miR-633, hsa-miR-640, hsa-miR-644a, hsa-miR-6499-3p, hsa-miR-650, hsa-miR-6506-5p, hsa-miR-6508-5p, hsa-miR-6511a-5p, hsa-miR-6512-3p, hsa-miR-6513-3p, hsa-miR-6516-5p, hsa-miR-652-3p, hsa-miR-653-3p, hsa-miR-655-5p, hsa-miR-659-5p, hsa-miR-660-3p, hsa-miR-661, hsa-miR-663b, hsa-miR-665, hsa-miR-671-5p, hsa-miR-6715b-5p, hsa-miR-6716-5p, hsa-miR-6720-5p,
hsa-miR-6726-5p, hsa-miR-6727-3p, hsa-miR-6729-5p, hsa-miR-6731-5p, hsa-miR-6733-5p, hsa-miR-6734-5p, hsa-miR-6736-5p, hsa-miR-6738-5p, hsa-miR-6739-5p, hsa-miR-6740-5p, hsa-miR-6742-3p, hsa-miR-6743-5p, hsa-miR-6744-3p, hsa-miR-6745, hsa-miR-6747-3p, hsa-miR-6753-5p, hsa-miR-6754-5p, hsa-miR-6755-5p, hsa-miR-6760-5p, hsa-miR-6763-5p, hsa-miR-6765-3p, hsa-miR-6768-5p, hsa-miR-6770-5p, hsa-miR-6771-3p, hsa-miR-6773-3p,
hsa-miR-6776-5p, hsa-miR-6778-3p, hsa-miR-6779-5p, hsa-miR-6780a-5p, hsa-miR-6780b-5p, hsa-miR-6783-3p, hsa-miR-6785-5p, hsa-miR-6790-3p, hsa-miR-6791-3p, hsa-miR-6793-3p, hsa-miR-6794-3p, hsa-miR-6799-5p, hsa-miR-6806-5p, hsa-miR-6807-5p, hsa-miR-6808-5p, hsa-miR-6809-3p, hsa-miR-6810-5p, hsa-miR-6813-3p, hsa-miR-6814-5p, hsa-miR-6816-3p, hsa-miR-6818-3p, hsa-miR-6821-3p, hsa-miR-6822-3p, hsa-miR-6827-5p, hsa-miR-6829-3p,
hsa-miR-6829-5p, hsa-miR-6830-3p, hsa-miR-6830-5p, hsa-miR-6831-5p, hsa-miR-6833-3p, hsa-miR-6840-3p, hsa-miR-6845-3p, hsa-miR-6846-5p, hsa-miR-6847-5p, hsa-miR-6848-5p, hsa-miR-6849-3p, hsa-miR-6851-5p, hsa-miR-6852-5p, hsa-miR-6856-3p, hsa-miR-6857-5p, hsa-miR-6861-3p, hsa-miR-6864-3p, hsa-miR-6865-3p, hsa-miR-6867-5p, hsa-miR-6868-5p, hsa-miR-6873-3p, hsa-miR-6873-5p, hsa-miR-6876-3p, hsa-miR-6876-5p, hsa-miR-6878-3p,
hsa-miR-6879-3p, hsa-miR-6883-5p, hsa-miR-6891-5p, hsa-miR-6893-5p, hsa-miR-6895-3p, hsa-miR-7-1-3p, hsa-miR-7-5p, hsa-miR-7106-5p, hsa-miR-7108-5p, hsa-miR-711, hsa-miR-7113-5p, hsa-miR-7152-3p, hsa-miR-7160-5p, hsa-miR-7162-3p, hsa-miR-718, hsa-miR-744-5p, hsa-miR-759, hsa-miR-760, hsa-miR-762, hsa-miR-766-3p, hsa-miR-769-5p, hsa-miR-7703, hsa-miR-7847-3p, hsa-miR-7850-5p, hsa-miR-7851-3p,
hsa-miR-7855-5p, hsa-miR-802, hsa-miR-8055, hsa-miR-8057, hsa-miR-8060, hsa-miR-8067, hsa-miR-8069, hsa-miR-8070, hsa-miR-8075, hsa-miR-8079, hsa-miR-8082, hsa-miR-8085, hsa-miR-8485, hsa-miR-873-3p, hsa-miR-876-5p, hsa-miR-877-3p, hsa-miR-885-3p, hsa-miR-890, hsa-miR-891b, hsa-miR-892c-3p, hsa-miR-9-5p, hsa-miR-920, hsa-miR-924, hsa-miR-92a-1-5p, hsa-miR-92a-3p,
hsa-miR-92b-3p, hsa-miR-93-3p, hsa-miR-93-5p, hsa-miR-935, hsa-miR-939-3p, hsa-miR-940, hsa-miR-941, hsa-miR-942-5p, hsa-miR-944, hsa-miR-9500, hsa-miR-98-5p, hsa-miR-99b-5p

microRNA set: Arginine and proline metabolism
